# 8-(Diethylamino)octyl 3,4,5-trimethoxybenzoate

Organism: Homo sapiens
Source: DSigDB
Evidence: ChEMBL activity

Targets (1):
- CYP2D6 (cytochrome P450 family 2 subfamily D member 6 (gene/pseudogene)): AC50 31622.8 nM; Potency 31622.8 nM
